Phenotype: Short third metatarsal
Species: Homo sapiens
Database: Human Phenotype Ontology gene annotations
Description: Underdevelopment of the Third metatarsal bone leading to a short (hypoplastic) third metatarsal bone.
Identifier: HP:0004686
Synonyms: Hypoplasia of the 3rd metatarsal bone; Short 3rd long bone of foot
Parent terms: is a Abnormality of the third metatarsal bone; is a Short metatarsal

Genes with this phenotype in their diseases (1):
- HINT1 (histidine triad nucleotide binding protein 1): Autosomal recessive axonal neuropathy with neuromyotonia (ORPHA:324442, very rare)
